# Egr2 (early growth response 2) (part 1 of 2)

Organism: Mus musculus
Source: TFLink, small- and large-scale evidence

Targets (7212):
Tmem68, Adcy7, Atp2b1, Ephb1, Mrpl19, Rwdd4a, Necab1, Rbm8a, Itsn1, Sh3bp1, Ass1, Nt5c, Exosc3, Zfp438, Kmt5a, Gsto1, Ctsz, Nedd9, Pate2, Actl6b, Grwd1, Mars2, Pla2r1, Rit1, Cep290,
Isg20l2, Nup107, Sirt1, Zbtb7c, Fcho2, Ankra2, Lamc1, Zdhhc14, Slc24a5, Slc25a23, Araf, Dnajc8, Cenph, Zfp948, Ttll1, Dhdh, Cbx1, Ap3d1, Mgat2, Lat, Gm21738, Tmem201, Rbm17, Sphk2, Pagr1a,
Frmd4a, Ipmk, Apex2, Ociad1, Tsen54, Clpx, Gm10645, Ahcyl1, Mga, Cyren, Uba3, Mitf, Esyt2, Armc5, Dtd2, Dmd, Kat2b, Ubr3, Bop1, Polr2h, Nup42, Or10s1, Dnaja1, Prdx5, Rps25,
Atp8b5, Gstz1, Rbks, Man1c1, Tmem178b, Traip, Cetn3, Wdr25, Ppp2ca, D630039A03Rik, Atp8a1, Pabpc1l, Uri1, Wdr6, Cops2, Rab40b, Pkn1, Lrpap1, Ube2d2a, Hyal3, Ercc4, Trf, Tmem50b, Zfp346, Cflar,
Usp19, Golga5, Asf1a, Pbrm1, Cpne1, Atp8b1, 2700049A03Rik, Supt7l, Cpsf1, Ablim1, Rcor3, D2hgdh, 2610318N02Rik, Coro6, Scd4, Cand1, Fdft1, Ift27, Ostc, Smpd2, Madd, Plcg2, Dbp, Igsf9, Slc38a2,
Nek4, Bin2, Actn4, Pdzd8, Tmem245, Rusc2, Gstm5, Mydgf, Arhgef12, Sugct, Sf3b6, Nek5, Pstpip2, Rapgefl1, Mideas, Pgbd5, Osgep, Serinc3, Cdyl, Bysl, Ormdl3, Ddx21, Dnm2, Ndufa8, Cdc14b,
Eif4g2, Get4, Tmem129, Ccne1, Cenpb, Acat2, Nt5c3, E2f8, Nubp2, Akirin1, Serp1, Prr3, Ipo7, Zrsr2-ps1, Slain2, Arhgef1, 4930404H24Rik, Zfp414, Arl3, Coa8, Scly, Zbtb38, Leng8, Dhrs7, Otulin,
Neil2, Emc8, Psmd13, Oser1, Me1, Brd8, Gm27029, Pfkl, Faap24, Arpc4, Ggn, Os9, Mtr, Zfp408, Pomk, Ppat, H2az1, Brca1, Vgf, Rilpl2, Ccdc181, Rae1, Polr2j, Selenoh, Zfp358,
Sec62, Sgpl1, Tle2, Lztr1, Rnf138, Fmo5, Crtc3, Galk1, Dido1, Trim68, Spns1, Lypla1, Stard5, Klhdc3, Thg1l, Exosc7, Klc4, Xylt2, Socs7, Caprin2, Atg16l1, Ccin, Mrps14, Ankib1, Mrpl41,
Rundc1, Topbp1, Sec14l5, Ywhae, Fkbp3, Atp5po, Ccdc43, Ttc39d, Mak16, Tm2d3, Flvcr1, Ddn, Dedd2, Tubg2, Rtn4, Yme1l1, Col5a3, Ankrd50, Abhd10, Cers2, Ap3s1, Gm10718, Mrpl34, Aim2, Lamtor3,
Galns, Rpl39, Ggt7, Spop, Septin2, Phf24, Grik5, Ddx18, Akap10, P2rx6, Slc16a1, Pxylp1, Purg, Tom1l2, Arih1, Qki, Setd1b, Moap1, Shb, Mif4gd, Rnft1, Bub1b, Ehbp1, 1110004F10Rik, Pigf,
Esco2, Paqr4, Unc119b, Psmd8, Ccdc167, Prkab1, Anxa5, Rnf157, Rnf216, Gnaq, Spry4, Bltp3b, Bap1, Cd46, Rps26, Ankrd46, Psmc4, Catsperg1, Tbc1d31, Plxnc1, Zranb3, Nup188, Snrpb2, Crot, Wasf2,
Ap3m2, Chmp1b2, Ythdf3, Stk11ip, Smpdl3b, Lrrc8b, Ecsit, Ubxn11, Hnrnpr, Ppp1r13l, H2ax, Gm9903, Zmym3, Epn1, Asb3, Lrp8, Rsl24d1, Adam19, Podnl1, Ubac2, Atg4b, Appl1, Ccdc86, Zfp786, Npdc1,
Tuba1a, Tle1, Riok2, Cbl, Lrch3, Spata2, Nxnl2, Gbe1, Rab33b, Sla, Rock2, Slc23a2, Snx21, Sugt1, Itgal, Prxl2a, Klhl17, Stap2, Ppfia4, Ndufaf2, Rps6ka3, Fanci, Timm44, Skap1, Ccdc171,
Mt1, Pdxdc1, Wdr5, Rer1, Pgam5, Zc3h12a, Ahctf1, Zdhhc3, Gpsm1, Alg11, Ubr4, Telo2, Dars1, Tle4, Mapre3, Rffl, Spcs1, Entpd3, Zfp473, Stambp, Gzf1, Zdhhc21, Ppp6r3, Tmx3, Tnp2,
S1pr4, Nek3, Wdr53, Ppil6, H2ac18, Krit1, Usp43, Myl4, Gkap1, Specc1l, Pde10a, Atp5pf, Tcaim, Zfp850, Erich1, Hspa8, Adi1, Ngdn, Tifa, Ehd4, Exo5, Slc25a16, Senp1, Mrps26, Bik,
Ubr1, Hyls1, Ikbkb, H2ac4, Pnkp, Gm20503, Rxylt1, Snai3, Ptges3, Hp, Pqbp1, Nfatc2, Ndc80, Abcc3, Vps26b, Tbc1d2, Hirip3, Rad1, Fem1a, Wbp4, Syt5, Ago3, Commd1, Pdlim5, Lyrm4,
Sin3a, Igfbp6, Jazf1, Scyl1, Ccni, Trim24, Hoxa7, Skic8, Scamp2, Mpzl1, Dnah1, Klc1, Nadk2, Ift52, Cox7a1, Bcl9, Ccdc174, Gfus, Rpl41, Hspa4l, Ppil3, Zfp563, Sfmbt1, Ocln, Mrpl12,
Uba2, Fgr, Ncmap, Pogz, Csnk1g2, Npas2, Cnot7, Tubb3, Gid8, Snrk, Msto1, E2f7, Lmf2, Rbbp6, Galnt10, Etnk1, Ric1, Nr4a3, Kmt2b, Tnfrsf4, Eea1, Asnsd1, Snupn, Plekha2, Niban3,
Morc3, Senp7, Vmp1, Dusp5, Rpl35, Chd7, Lsm14a, Zbtb7b, Adprs, Bace1, Cplane2, Cox6c, Sdhaf3, Elapor2, Rab8b, Sgo2, Fam187b, Pabpn1, Naf1, Rnf103, Ddias, Abcb5, Cln3, Ntmt1, E030030I06Rik,
Wfdc3, Lrch1, Cenatac, Castor2, Dcun1d4, Oprl1, Yipf3, Mlf2, Slc39a1, Timm9, Spata6l, Gm10549, Ntaq1, Ccno, Rhoq, Rgs3, Reep2, Smc1a, Map4k2, Ccdc61, Zdhhc13, Lars2, Tcf3, Pabir2, Mccc1,
Pcmt1, Gnb2, Josd2, Kif11, Eya3, Zscan22, Gm527, Tmem42, Tmem43, Rbm15, Arl10, Paf1, Pigw, Nup35, H2ac7, Atp5f1d, Harbi1, Nlrp3, Alg12, P4hb, Cd63, Zfp617, Rpl27, Mcm2, Zdhhc4,
Cox10, Chmp2b, Bin1, H3c2, Cdkn2aip, Camkv, Itpkb, Vps13a, Nudt2, Spag9, Bcl2a1d, Mbnl1, Arv1, Hoxc8, Trnt1, Atp6ap2, Nr1h2, Scoc, Rassf1, Rabac1, Tmie, Ighmbp2, Ubb, Anapc13, Rnasel,
Pkp3, Isoc2b, Or56b35, Pip5kl1, Gprin3, Ice2, Tob1, Aasdhppt, Cnep1r1, Cramp1, Med29, Aplp2, Hmbox1, Atg4d, Mphosph10, Ccdc117, Ctsd, Prkca, Acadm, Actr5, Tcp11l1, Odad3, Tnfsf8, Arsa, Synj1,
Slc36a4, Dzip3, Ccr1, Fbxw7, Slc15a4, Nr6a1, Mis18a, C8g, Arid4a, Tns4, Cirsr, Bpi, Fam168a, Gtf2h3, Prdm15, Traf5, Ttc39b, Card11, Atf1, Rchy1, Igsf11, Tmem94, Slc9b2, Slc15a3, Ywhaq,
Acad8, Sec24a, Bcr, Mtpn, Rab3gap1, Snx18, Tiprl, Pkib, Map7d1, 4930524J08Rik, Plekha5, Nr4a2, Rpn1, Vps11, Dmwd, Slc72a1, Ttc21a, Gm37988, Il27ra, Pex11a, Scgb1a1, Thtpa, Ifi27l2a, Twsg1, Lbr,
Gm11037, Ubox5, Med30, Rbm18, Exosc5, Tle3, Pfkfb3, Cfap57, Pgk1, Myh10, Cfl2, B4galt1, Camk2n2, Plekhf2, Pxmp2, Sde2, Eefsec, Ap5s1, Gdpd4, Clcn3, Acads, Cystm1, Stil, Pgp, Btrc,
Dynll1, Ddb1, Blcap, Ywhah, Ifitm10, Tceal8, Ccsap, Smad4, Tdp2, Armc1, Las1l, Ifnar2, Prkce, Znhit1, Cep70, Bbc3, Exoc2, Cog6, Cfap210, Atosb, Nup133, Phkb, Scfd1, 9130230L23Rik, Snrpe,
Ezr, Rpl32, Hif1an, Fbxl19, F8, Nags, Gorasp1, Acad11, Cspp1, Zfp146, Wnt11, Piezo1, Gnpda1, Tex261, Tut1, Arel1, Mmp14, Dctn2, Igsf8, Dnajc1, Naa40, Repin1, Gorasp2, Slc3a2, Zfp655,
Racgap1, Rps16, Cmtr2, Ift81, Pla2g7, Cyp2u1, Id1, Plagl2, Oasl1, Pgf, Haus6, Tubb2b, Gemin2, Sass6, Sh3rf3, Ttc33, Hycc1, Eif2b4, Svil, Pla2g6, Hfe, Slc20a2, Kctd12, Sptbn1, Sil1,
Trim56, 9130213A22Rik, Palm3, Mtch1, Kat6a, Zfp560, Sh3bp5l, Zfp524, Oma1, Rbm4b, Rps6ka2, Rsrc1, Luzp1, Miga2, Noc4l, Mtx3, Zfp558, Mast1, Cdc20, Adnp, Tpbg, Gpr180, Klrg2, Borcs8, Jade3,
Idnk, Hccs, Crem, Mageb3, Ccdc184, Casp2, Rexo2, Ddx23, Kifc2, Nek11, Rgs9bp, Sap30l, Cdr2, Rab34, Prex2, Eif4enif1, Duoxa1, Hdlbp, 9430097D07Rik, Cntn4, Kctd13, Scn4b, Fmc1, Pik3c3, Cdv3,
Tpm1, Psmd12, Vps28, Txndc16, Ccdc85b, Garin3, Itgb1, Necab3, Trim14, Ddx19a, Ahnak, Zfpm1, Arl14ep, Rmdn1, Rapgef2, Septin6, Kat7, Ccnt2, Pls3, Hcn3, Hmgxb3, Msc, Ptpa, Tmco1, Capzb,
Actg1, Ptges, Siva1, Tubg1, Fignl1, Babam1, Gtf2a2, Mtdh, Fkbp8, Ift88, Slc16a6, Dmrt1, Rhox2h, Atp1a1, Mcidas, Nubpl, Dnai7, Zdhhc18, 4933430I17Rik, Tvp23b, Zfyve19, Cep104, Dsel, Aldh16a1, Hras,
Tmem151a, H2ac15, Idh3a, Qpctl, Sulf2, Naa30, Srsf10, Setd5, Rbm5, Ska1, Dhcr7, Atr, Trim27, Arf4, Plekha1, Drg2, Larp4b, Zfp871, Prkar2b, Lrrc28, Apbb3, Mcrip2, Thap11, Spaca6, Wfdc17,
Rragd, Btbd9, Dis3l, Tmem130, Zfp821, Fbxl14, Lrp11, Smg7, Washc3, Slc10a7, Cfp, Psat1, Krtcap3, Macroh2a1, BC024978, Smarca5, Slc35b4, Fam89a, Abhd2, Arl15, Pcf11, Trnau1ap, Smarce1, Gak, Rasa4,
Tbc1d20, Pcyt1a, Naga, St6galnac4, Cep55, Gnai2, Ttc7, Pole, Yipf1, Prcc, Dgkz, Nek8, Sec22b, Btbd2, Timm22, Fn3k, Agps, Xkr6, Timm17b, Gabpb1, Rpl19, Dnaaf4, Slc39a3, Ncdn, Arhgef17,
Sdcbp2, Angel2, Ramp2, Exoc6b, Wdcp, Prps2, Spdl1, Phf8, Uqcr11, Gpatch11, Pnkd, Psap, Crtc2, Wdr73, Pwwp3a, Elof1, Hdac7, Spred3, Btbd8, Pimreg, Fgf16, Gtf2f2, Impact, Tyro3, Lrrc1,
Akap7, Cgref1, Cops4, Elp2, Sh2d1b1, Tbck, Vcan, Gm10717, Fcgrt, Prc1, Ubl4a, Hnrnph1, Tmem167, Alg5, Heatr5b, Rgs16, Cfap53, Vrk1, Pdp1, Otulinl, Gcn1, Amer1, Nub1, Batf2, Nfu1,
Slc25a5, Enox2, Alkbh6, Eci1, Tnks, Adar, Ndufa13, Kdm3b, Uqcrq, Lrsam1, Micall1, Tnfsf11, Mertk, Ptpn11, Inka1, Ccdc63, Itprid2, Smg6, Unc50, Reep3, Pcmtd2, Prkar1a, Galnt2, Vps33a, Lrrc2,
Rnf40, Kcna3, Dact3, Tbcc, Psma3, Hmces, Tyms, Lcp1, Urb1, Dcps, Commd3, Slc25a40, Rnf166, Mavs, Carmil3, Gpn1, Phb1, Il1rl2, Map2k2, Mettl18, Ugcg, Pdgfra, Chst11, Fyco1, Slc7a13,
Ttll12, Taf3, Ubr7, Lrrc51, Acin1, Lmbrd1, Rex1bd, Cd300lb, Smyd2, Ndufs1, Tmem230, Ddx41, Epc1, Uggt2, Pkdcc, Kdm4b, Syt12, Zmym1, Ckap2l, Glod4, Acvr2a, Slc29a1, Gatb, Rnpepl1, Bcl3,
Scyl3, Strip2, Hnrnpu, Ccnt1, Nrros, Slc30a3, Pdxp, D3Ertd751e, Fbxo33, Tafa3, Mreg, Faim, Coa4, Emilin2, Pnpla2, Mdn1, Tigd2, Zbtb7a, Slc11a2, Sft2d2, Cep63, Naxe, Aamp, Cabcoco1, Fem1b,
Zfp804a, Plcl2, Htra2, Mrps15, Ghr, Bbip1, Ca7, Srsf4, Nek2, Slc35b1, Myh9, Phldb2, Ulk4, Arl4a, Ttll9, Elp3, Tet2, Bud23, Spata7, Mrpl43, Gspt1, Mphosph9, Zwint, Rpap2, Pigk,
Fam234a, Crocc, Ell2, Adgre5, Rps27l, Socs4, Rpl26, Tnip2, Vmn1r177, Ascc2, Hk1, Lrrc61, Zfp24, Sgsh, Zfp326, Tmem191, Xrcc6, Ube2e3, Ebna1bp2, Slc12a6, Atg7, Rnps1, Nipal1, Kbtbd11, Icam5,
Iqsec1, Gsk3b, Mocs1, Mxd1, Ing2, Pdk2, Zgrf1, Txnip, Miga1, Saxo2, Mrps5, Gar1, Sars1, Nabp1, Pabpc1, Rhoa, Skap2, Nkrf, Ocrl, Myc, Prdx4, Pigs, Cptp, Scrn3, Gnas,
Gm5475, Rcn2, Mrps27, Ubxn2b, Fam111a, Hic2, Zfp526, Pdpk1, Sclt1, Rbm48, Sh2b3, Ndufc2, Tmtc3, Cnppd1, Slk, Ano10, Sv2a, Xylb, Rrbp1, Cacybp, Pank3, Lyset, Wdr45b, Ptpn3, Sgcb,
Rpl34, Kremen1, Slc25a51, Pithd1, Obsl1, Dolpp1, Pigq, Zfyve21, Snrpa, 1700064H15Rik, Tesk2, Mad2l1, Sorbs2, Il1r1, Ext1, Trip4, Rasa3, Pde6d, Usp1, Rbm12, Pitx3, Tmem237, Elp1, Denr, Sdc1,
Ankrd60, Rpp38, Foxr1, Tank, Zfp51, Cbarp, Gpr19, Eps15, Klhl21, Rngtt, Stau2, Cpne3, Zfp644, B4gat1, Etv3, Asap2, Zmat1, Rragc, Scaf11, Adipor2, Ssc4d, Teddm2, Ctcf, Srrd, Hmgb3,
Mettl8, Gtpbp3, Ccm2, Dennd5a, Dpf1, Dock9, Them6, Srfbp1, Rhbdd3, Cdc42, Cop1, Cfap298, Zc3h3, Atad5, Cul7, Cryz, Usp20, Tfdp2, Tmem185b, Troap, Sf3a1, H2ac8, Foxo1, Smad3, Golm1,
Limk2, Tsen2, Vezt, Hnrnpd, Fam120a, Nsfl1c, Brwd3, Ormdl2, Sla2, Uqcc2, Ptgs1, Gm28047, Gphn, Chpf, Six5, Chka, Ca13, Nudt21, Tceanc, Pcdhgc5, Txndc5, Cdc40, Atp7b, Mogat2, Gja3,
Sirt6, Mta2, Bpnt2, Rev3l, Sarnp, Slc30a9, Nsun4, Usp10, Cd200, Mbp, Usp24, Metap1d, Hjurp, Pigu, Ak3, Icosl, Abcb8, Pfn4, Nrtn, Gm10382, Gm10190, Parp3, Wdr35, Nsmaf, Snx6,
Gid4, Zfp712, Selenow, Utp15, Pacsin2, Dusp12, Klf3, Gm20431, Slc25a42, Fam234b, Fundc1, Mthfd2l, Zpr1, Cisd3, Ipcef1, Psmg4, Cyb561d2, Wwox, Ulk3, Mplkip, Orc6, Exosc1, Zfp428, Pard3, Uchl3,
Twnk, Prpf40b, Sugp2, Sult2b1, Ccnl1, Zbtb14, Fryl, Thap7, Phf3, R3hdm4, Rps24, Tlr2, Mapk3, Hectd4, Mast3, Rabep2, Paxbp1, Fbxo38, Klhl3, Lrrc8a, Phyh, Tagln2, Pdzd11, Fastk, Tor1aip2,
Cycs, Zfp768, Tbc1d8b, Irf2, B3glct, Vcpip1, Fxyd5, Primpol, Lsp1, Yipf2, Msn, Slc25a3, Rbm19, Chek1, Ifitm5, Dpp9, Cdkn3, Ppm1h, Cep152, Scamp1, Coro2a, Elf1, Tiam1, Pecam1, Fam98c,
Pigp, 2310009B15Rik, Prpf38b, Sec22c, Nod1, Hsdl1, Top3a, Rbpms2, Zfand3, Timp1, Spaca9, Ing5, Heg1, Map1lc3a, Fam53c, Ptpn21, Tbk1, Cyhr1, Gm10719, Ctnna3, Eapp, Nxn, Trp53inp1, Il17rd, Utp20,
Gatad2b, Rpl23, Sccpdh, Ppm1a, Rbm7, Crls1, Mblac2, Minpp1, Micos10, Poc5, Zfyve27, Syf2, Hook1, Plekhf1, Rubcn, S100a4, Vav2, Rtl8b, Pgghg, Stx16, Samm50, Il7, Gltp, Spata13, Atp10a,
Kctd5, Tnfrsf22, Snap23, Hs3st3b1, Prkacb, Gas2, Lpcat1, Gripap1, Serinc4, Tsga10, Tyw3, Fnbp1, Smg9, Lims1, Fxyd6, Ndel1, Smpd1, Nucleolin, Slc5a6, Ttyh1, Hsdl2, Arhgap31, Elmod2, Ldaf1, Ccdc112,
Nrarp, Fig4, Pigx, Fbxo4, Prpf8, Wdfy2, Adck1, Pgap2, Aptx, Megf9, Rxra, Sbf2, Tmem63b, Hdac4, Zfp142, Tcof1, Gart, Ccdc15, Ascl4, Nip7, Pfas, Pias1, Edc4, Tmprss3, Atf2,
H2ac11, Trim9, Nrp2, Aff1, Slc6a20b, Ism1, Cactin, Trib1, Psma7, Kcmf1, Ranbp6, Zfp41, Cenpi, Coq10b, Far1, Zfp664, Lrrc8c, Ccdc157, Uevld, Gmnn, Metrnl, Foxj3, Rgs14, Clasp1, Utp3,
Mcrs1, Trpm7, Trip13, Morn1, Cyrib, Gsap, Slc4a1ap, Upp2, Slc39a13, Cbx2, Atp6v1c1, Eif5b, Spata20, Gm5464, Slc16a9, Hcfc2, Gpbp1l1, Atp5if1, Oaz2, Cox11, Glmn, Ash2l, Mxi1, Bri3bp, Prdx1,
Zcchc10, Ctsc, Fastkd1, Slc9a7, Hspa2, Prr5, Smcr8, Dld, Pot1a, Cep76, Dgke, Sorl1, Adprh, Thrap3, Odad1, Tgds, Wdr43, Pdia4, Gm10941, Myo9b, Slc37a1, Caskin2, Ttc27, Mok, Smarcd2,
Isoc2a, Kcnj8, Zbtb4, Poln, Dbi, Mkks, Spg11, Il2rb, Leo1, Rnf4, Med20, Golph3, Capza2, Ddx56, Glt6d2, Fam8a1, Ddx51, Pcif1, Ift57, Pom121, Lrrc57, H2ac20, Tmem120b, Ankrd63, Naxd,
Hsp90ab1, U2surp, Tubgcp6, Dapp1, Tulp3, Rwdd2a, Pheta2, P2ry6, Cdc16, Hsp90aa1, Coprs, Trap1, Pals1, Birc3, Gapdh, Tulp4, Nudt4, Abca17, Pnrc1, Pmaip1, Akt2, Nlgn2, Ctnna1, Immt, Tmem165,
Nectin2, Eef1akmt2, Cltb, B430305J03Rik, Rpl11, Oat, Hr, Farp2, Esyt1, Rnf123, Nt5m, Fam171b, Hbegf, Suv39h2, Rab1a, Zscan2, Sphk1, Trim44, Nhej1, Rhof, Rpl10, Rnf115, Prmt3, Zmym6, Rab3a,
Cenpe, Map4k3, Atpaf2, Pisd, Rlf, Large2, Rnase10, Fzd4, Bbx, Calm1, Uba5, Akap13, Syt7, Zdhhc16, Kcna4, Abtb1, Ubc, Wdsub1, Prkdc, Nelfa, Rap1gap, Fam221b, Btbd10, Cdc20b, Clk3,
Gm10699, Ushbp1, L3mbtl3, Eml4, Phf1, Hmgcr, Afg1l, Map2k5, Kdm5c, Psmf1, Rcan1, Rfk, Exoc3, Gskip, Tpst2, Kdm4d, Meioc, Phgdh, Nbeal2, Heca, Zfp629, Lrfn4, Hibadh, Rgs12, Psme2,
Apc, Zfp87, Shank1, Phrf1, Vmac, Casp9, Tbpl1, Urod, Smim1, Mrps16, Gnpat, Creld2, Rab3d, Arhgap35, Taco1, Ciao1, Lyrm1, Mtfr1l, Cox5b, Zc3h12d, Ndfip1, Gm29427, P4htm, Pde3b, Rgl1,
Ik, Arrdc4, Cdnf, Surf4, Nceh1, Flrt2, A730061H03Rik, Rif1, Fbxw11, Ctrc, Ddx10, Dyrk3, Klhdc4, Zfp830, Malsu1, Gpr15, Ndufs8, Plec, Agl, Kif3a, Cacna1s, Ntn3, Dapk3, Fam171a2, Arhgap21,
Iah1, Apex1, Inpp1, Zfp710, Wdr81, Wdr38, Crim1, Mdfic, Ccdc82, Lmnb2, Tox4, Naa15, Wdr31, Slc12a7, Ptch1, Lag3, Ggnbp1, Tstd2, Pik3ap1, Megf8, Fam168b, Mettl1, Cutc, Rfx7, Cd1d1,
Rwdd1, Rpl7a, Arl4c, Commd5, Lgals1, Ppp1r16a, Mcl1, Sppl2b, Rpl14, Clint1, Ash1l, Arpc5l, Mfap3, Ndufb4, Ppp1r9a, Api5, Gm9776, Cnih1, Dok6, Rbm33, Fam220a, Tbc1d25, Inpp5e, Bcap29, Erp29,
Prelid3b, Csrnp2, Pex13, Mboat7, Tpra1, Inpp5a, Lap3, Osgin1, Tmem170, Snd1, Rbm38, Mif, Rrp8, Ube3b, Pcdh17, Akap9, Duox2, Zfp667, Slc30a6, Hbs1l, Rpl27a, Zfp267, Epb41l1, Plek, Nudcd3,
Abca2, Rab5if, Mipep, Ppil4, Pkd2, Ppil2, Eif4a1, Paxip1, Tmem11, Usf3, Eaf1, Camsap1, Atg2a, Lzts2, Glg1, Myh11, Pax6, Gata3, Tlr5, Psma1, Rida, Atp5f1c, Tmem62, Pskh1, Khnyn,
Ggta1, Bin3, Smagp, Gls, Kcnk13, Amdhd1, Rabgap1, Tmem184c, H2bc7, Dop1a, Cgn, Calr, Gins2, Slf2, Scn1b, Lsr, Mrto4, Polr2f, Dnajc30, Akna, Ncoa2, Hspe1, Srsf5, Mastl, Paqr3,
Commd1b, Slc68a2, Scrib, Rexo5, Fam120b, Cit, Tshz1, Idh3g, Washc4, Tmem59, Plpp6, Aldh1l2, Sf3a3, Zbtb33, Klhl20, Spryd7, Nsun3, Bach2, Tppp, Afg2a, Gm17535, Xpo1, Astl, Ldlr, Edem3,
Inpp5f, Edrf1, Shfl, Actr1b, Wipi2, Ddx42, Zfp512b, Ccdc126, Pjvk, Nup155, Lrch4, Myef2, Daglb, Hspb7, Uspl1, Lix1l, Tsen34, Zfp60, Adamtsl5, Ptgr3, Usp21, Stc2, Klf11, Rnf121, Sh3d19,
Gpatch8, Nherf1, Ino80b, Fis1, Dync1li1, Rbm14, Irf7, Pik3cb, Kxd1, Grn, Per1, Fam241a, Alg6, Lrp10, Stk26, Manf, Rnf11, Cnr2, Cirbp, Nhp2, Llgl1, Atp5mc1, Mpv17l, Uimc1, Cept1,
Dusp10, Arpc1b, Abhd15, Vps18, Galnt1, Cnot3, Tmem101, Nono, Ylpm1, Foxm1, Rcor1, Kif17, Gucy1a1, Flna, Fam98b, Tbc1d1, Dars2, Lins1, Rpa1, Cfap97d1, Vps37d, Nab1, Serac1, Ercc8, Pcbp3,
Scgb1b2, Glipr1, Mul1, Uggt1, Slc66a2, Bri3, Ptbp1, Btg2, Rtkn2, Slc35a5, Ercc5, Pigm, Rfx3, Sec13, Ccl3, 6430550D23Rik, Furin, Cyb5r3, Senp3, Atp11a, Dtx2, Macrod1, Gaa, Hoxd13, Napsa,
Coq6, Mcph1, Yod1, Plk2, Aldh7a1, Gatad2a, Wif1, Nfe2l2, Rttn, Cdc42ep3, Fnip2, Inf2, Gpr176, Rnf141, Zfat, Zbtb1, Zfand5, Sema6d, Elapor1, Git2, Hes1, Lcn4, Rab40c, Lysmd4, Mob1b,
Celf5, Ccdc134, Crebzf, Tcta, Id3, Sp1, Ttl, Npepps, Nolc1, Dip2a, Dnal4, Diras2, Nkapl, Tm9sf4, Hectd2, Jmjd7, Zfp719, Plat, Zc3h6, Kif16b, Eif3h, Zfp707, Rai1, Inka2, Shisa5,
Lsm7, Cdadc1, Brap, Vwa1, Crbn, Zfp579, Gata3un, Fam241b, Vps36, Adamtsl3, Anapc15, Agbl3, Srsf6, Rab37, Rad54b, Itprip, Pyroxd1, Eif4h, Hspa9, Elf3, Gnl2, Rps17, Tmem41a, Ubfd1, Impdh1,
Faxc, Drc10, Hivep1, Armh1, Ctdspl2, Rmi1, Mocs2, Tprn, H1f2, Tmem63a, Mturn, Jun, Rhot2, Epc2, Cinp, Sin3b, Thumpd3, Dennd4b, Dcakd, Mex3c, Zmym4, Zbtb3, B3gnt7, Cox18, Ptcd3,
Zscan25, Nbr1, Tbc1d10a, Tmem144, Rad21, Hsd17b7, Fhip1b, Prelid2, Gmds, Fxn, Elovl7, Mtmr14, Foxred2, Nr2f6, Rbm26, Klre1, Lmna, Plekhh3, Armc10, Rab36, Mpc2, Csk, Dlgap4, Celf1, Dhrs13,
Acap3, Fktn, Hpdl, L3hypdh, Lcmt1, Rfc1, Agap3, Mcemp1, Tmem106c, Swi5, Ciz1, Rnft2, Exosc4, Sort1, Arl6ip1, Ist1, Dok4, Otub2, Trim13, Atp23, Alkbh7, Epo, Spata33, Psmb2, Slc25a14,
Zfp236, Adss2, Rexo4, Tbkbp1, Acbd5, Wdr19, Copg1, Nefh, Pxn, Ints3, Lrp1, Etfdh, Katnbl1, Rasd1, Smox, Tmem179b, Ncapg2, Timm50, Pitpna, Fam124a, Lxn, Pafah1b1, Dgkd, Brpf1, Fam162a,
Cog4, Aida, Zfp202, Paip2b, Hacd3, Eno4, Fntb, Stk25, Cenpf, Ankmy2, Limd2, Mkrn1, Rpl22, Zcchc18, Hhex, Wdr18, Alg14, Tmem50a, Mterf3, Urgcp, Ilf3, Hspb9, Bzw2, Ermp1, Azi2,
Rnf214, Hsph1, Gtf2i, Oxa1l, Pgap3, Kin, Zfp729b, Cnp, Phb2, Tlcd3a, Cotl1, Nisch, Slc35b3, Hnrnpa1, Aopep, Pfn2, Tmem248, Sdhc, Arhgef9, Chst2, Ilf2, Brox, Cry2, Ascl5, Cog7,
Psmd4, Yrdc, Ddit4, Rmnd1, Hes6, Agpat4, Dnaja3, Rictor, Trappc4, Sh3bgrl3, B4galt7, Rbfox2, Ak2, Uap1, Tbc1d19, Rrp1b, Cd82, Wiz, Dffb, Mtnd6, Smu1, Hck, Rbm43, Grin1, Ttc39c,
Zfp316, Hnrnpl, Tmem221, Ank1, Dock11, Cenpc1, Nae1, Bcam, Fosl2, Vma12, Rnf10, Sema6c, Rpl13a, Snx8, Sav1, Pcna, Gins1, Ldhb, Kyat3, Fbxl6, Raly, Ube2j2, Cdk6, Sdcbp, Clip3,
Trim21, Pfkp, Ap4s1, Rrm2b, Copg2, C2cd3, Sec24d, U2af1, Tnfaip2, Sucla2, Zfp688, Chic2, Zfp593, Nod2, Cebpa, Tmem35b, Cip2a, Hyal2, Ube3a, Tmem53, Atxn7l3b, Crkl, Rplp2, Dnai2, Ptpn2,
Tgfb1, Zfp949, Ccar1, Zfhx2, Rab28, Polq, Bicdl1, Adck5, Trappc11, Scrn2, Mospd3, Mtarc2, Ppp2cb, Phf13, Apoo, Prdm9, Sptssa, Ccl25, Hlx, Gm20517, Nsmf, Ptpn4, Axin1, Dhx34, Zfp36,
Nrbp1, Itm2a, Gramd1a, Ddx52, Zfp551, Znhit3, Cd3g, Tert, Il23a, Rab14, Sarm1, Tmem125, Zfp280d, Thoc7, Zfp1, Gatd1, Cpeb3, Clcn2, 4930519P11Rik, Pabir1, Mpst, Lonp1, Ccr5, Cd244a, Mtrf1l,
Fuca1, Prkx, Otud7a, Csf1r, Ifrd1, Nr1d1, Fam174c, Ankle1, Gatc, Alyref, Large1, Bmi1, Hgs, Tsnaxip1, Fn3krp, Mosmo, Plxnd1, Smim20, Ift74, Rrp1, Dnajb5, Vdac3, Tmem222, Uap1l1, Atxn2,
Ahi1, Fbxo24, Iqck, Malt1, Fam219b, Tnfaip8, Ticam2, Ap1m1, Cwc27, Zfp248, Slc39a10, Dusp8, Prorp, Tnfrsf25, Gorab, Mrpl39, Myl6, Tgfbrap1, Flywch1, Sanbr, Odf2, Tjap1, Dcp1a, Arnt, Ldah,
Dda1, Kat6b, Dis3l2, Polr3c, Chst10, Ncf2, Ctdsp1, Patz1, Klhl18, Pik3r3, Dtd1, Atl1, Med14, Nphp4, Esam, Batf3, Nedd4l, Mindy3, Eif2a, Dcp2, Edc3, Tspan5, Ptpn5, Tbx21, Btf3l4,
Wdr7, Map3k5, Lbhd1, Inpp5k, Ncoa6, Ppp5c, Zfp40, Nfyb, Cdk4, Ube2z, Celsr1, Ppp4r2, Rasgrp4, Crlf3, Smg5, Herpud1, Arpc2, Cox20, Zbtb20, Abi2, Tmem176a, Atp12a, Nf2, Kcnj10, Zfp672,
Stx5a, Ptk2b, Donson, Psrc1, Pym1, Clk2, Slc1a5, Trappc14, Asxl2, Sh3tc1, Drosha, Lin28a, Coq8a, Cmtm7, Tmem266, Git1, Ppid, E4f1, Plekhj1, Ctsb, Ccdc9, Ulk2, Scp2, Pou2f2, Wnt1,
Cmas, Tssk6, Rps6ka1, Ache, Coa5, Ndufaf6, Ankrd44, Med6, Glcci1, Elf4, Evi5l, Pld3, Ap5m1, Zfp266, Shcbp1l, Ccnb1, Incenp, Oxsr1, Dlk2, Ndufs2, Zfp507, Fam13b, Sh3bp5, Sec61g, Fos,
Arap2, Ndufa5, Tfdp1, Cox4i1, Sc5d, Gdi1, Anks4b, Spty2d1, Trub2, Kctd9, Cstf3, Polr1e, Iqgap2, H2ac13, Rcsd1, Slc37a2, Wdr1, Mrps6, Cblb, Pigl, Lrrfip1, Ube2a, Zfp764l1, Ppargc1b, Adam22,
Gfpt1, Spsb3, Dst, Unc45a, Kdsr, Stmn1, Keap1, Tomm40, Banf1, Etv4, Sbds, Ino80d, Phf2, Tmem143, Golgb1, Cyb561, Usp27x, Sos1, Mdm2, Foxo3, Pbld1, Zbtb45, Epb41l2, Apbb1, Ubxn4,
Ap1g2, Foxc1, Camk2b, Uhrf1, Dexi, Tenm4, Rhoh, Stx1a, Enc1, Rap1b, Morn3, Zfp668, Snrpd1, Arf6, Mrm1, 4933427D14Rik, Tdrkh, Pole3, Larp6, Nmd3, Tpm4, Nop58, Rasa1, Cers6, Cacna1g,
Fbxl17, Sec16a, Ncs1, Taf6l, Rbm28, Fbxo34, Ankrd28, Aph1a, Baz2b, Atp5mc3, Saal1, Ubqln1, Uchl5, Lamtor5, Stab2, Nthl1, Kdelr2, Scrt2, Gucd1, Tor1a, Pgrmc2, Chordc1, Cabyr, Pcdh1, Iba57,
Adam15, Bscl2, Snrpa1, Akip1, Zc3hav1, Junb, Ndufb2, Jak3, Ctnnbl1, Prmt5, Septin11, Nme3, Snx15, Phf12, Hivep3, Pear1, Kdm5a, Arl5a, G3bp2, 4921504E06Rik, Tmtc2, Trim47, Rpl23a, Ypel1, Fbxo30,
Zswim6, Vamp1, Suds3, Cdk7, Mycbp, Mrpl30, Thra, Rac2, Wdr44, Rps15a, Katna1, D5Ertd579e, Pafah1b2, Cep57l1, Mical2, Atp6v1f, Vwa8, Glrx5, Xrcc5, Thap12, Megf11, Nfkbia, Jaml, Fh1, F2rl2,
Ryk, Smyd4, Ubtd2, Pmm1, Map1lc3b, Zfp646, Siah1b, Htra4, Dcaf10, Vamp2, Ccdc50, Slc37a3, Ss18l2, Garre1, Odr4, Acot13, Abcd2, Purb, Tbp, Usp18, Cwc22, Nucb1, Pi4kb, Kcnab2, Ubxn1,
Dnaaf1, Dgka, Fpgs, Slc71a2, Necap2, Isy1, Mrpl45, Cnot9, Akr7a5, Ndufb10, Vma21, Creb3l2, Ndufc1, Hoxb2, Kif24, Pierce2, Lasp1, Zbtb35, Crybg2, Slc6a21, Anpep, Nomo1, Zfp260, Retreg1, Hrh2,
Arhgap45, Nrbf2, Terf2, Mgst3, Fzd9, Ube2o, Mki67, Catsperz, Bcl2, Thop1, Gne, Ccdc57, Sra1, Ptpn12, Rmnd5b, Wbp1l, Lonp2, Srsf11, Triap1, Zfp746, Nfam1, St7l, Ficd, Tmem175, Timm17a,
Ypel4, Cracr2b, Il12rb2, Rab4b, Akt1s1, Zng1, Nol6, Desi2, Slc67a2, Med27, Dtx1, Hadhb, Apbb2, Pnn, Maf, Srbd1, Rabl3, Gm43738, Ccdc148, Mien1, Gclm, Ar, Hmmr, Patl1, Tmcc1,
Scaf8, Stat6, Angptl2, Acot7, Egr1, Tpr, Kidins220, Relch, Acss2, Tmem214, Pick1, Ube2t, Cbll1, Tmem41b, Ankrd10, Nol8, Lpgat1, Pex19, Cryl1, Map3k10, Srf, Icmt, Atxn2l, Parvg, Dcaf12,
Zfp513, Dclre1a, Rai14, Grpel2, Vasp, Eprs1, Mre11a, Samd8, Lclat1, Wdfy3, Tipin, Ccdc40, Tbc1d22a, Mapre1, Terf2ip, Krr1, Rrad, Ube2s, Il1rap, Wdr41, Hmg20b, Pdcd6, Cwc25, Rangrf, Cert1,
Slc4a11, Actr3, Hnrnpk, Pias2, Ebpl, Rnaseh2a, Abca3, Utp6, Tbrg4, Ndrg4, Myzap, Cep95, Ddc, Klhdc10, Exoc1, D630045J12Rik, Stx17, Rsrp1, Gemin7, Gm42878, Rps7, Raf1, Rpl36a, Mtf1, Cdc42bpa,
Swt1, Cnih4, Rps6kb1, Cdkl5, Krcc1, Ero1b, Ercc3, Il4i1, Atrx, Hif1a, Uba52, Ppie, Adora2b, Sugp1, Mtmr12, Bclaf1, Tpcn1, Lpar2, Mmp28, Gmeb1, Tasor, H2az2, Rcor2, Fam110b, Mbd2,
Triobp, Slc68a1, Llgl2, Anapc10, Hsd17b12, Rars2, Bcorl1, Micall2, Acadl, Eif4g1, Klhl2, Lmbr1, Bcl7b, Rbpj, Sod2, Taf1b, Nudt1, Mrgprf, Ifi35, Psmd6, E130114P18Rik, Jade1, Zxdc, Erfe, Kctd21,
Spa17, Fbxo8, Ptpro, Zfp281, Misp3, Ap4e1, Traf7, Eef1akmt3, Gramd1b, Pura, Slc39a4, Fbxo32, Tpt1, Oacyl, Gimap5, Abcc10, Hdhd2, Stom, Hcfc1, Sf3b4, Prokr1, Orc3, Tex10, Atad3a, Adss1,
Dync2h1, Zbtb26, Strbp, Ppm1d, Cntln, Zc3h13, Srpk2, Abce1, Dnai1, Pdzd7, Adpgk, Nckap1l, Rps3, Tm2d2, Golga1, Nr2c1, Prkaa1, Meak7, Extl1, Wrap53, Rps6kl1, Lnpk, Ece1, Shank3, Surf6,
Max, Zbtb34, Tspyl1, Morn5, Lmf1, Fnbp4, Wdtc1, Ncbp2as2, Coro1c, Lyst, Tmsb10, Klf2, H2bc21, Arglu1, Trappc2b, Ninj1, Wdr90, Pfkfb2, Naif1, Mto1, Nagk, Lzts3, Klf13, Smc6, Pacrgl,
Ccnk, Ifnar1, Nras, Dcp1b, Atox1, Fastkd5, Psmd9, Wnk1, Ywhag, Gm5447, Trim65, Pyurf, Pgpep1, Fry, Nif3l1, Ncoa5, Dvl1, Shoc2, Fam20c, Strn4, Nanos1, Sertad1, Dnajb14, Prcp, Egln1,
Tor3a, Tsacc, Ankrd24, Ccnc, Ucp2, Zbtb49, Sdc4, Parp8, Mrgbp, Poli, Ntan1, Kbtbd3, Spcs3, Psph, Plpp2, Togaram1, Slc29a2, Pon3, Fiz1, Noazfp, Jcad, Ttc9b, Gse1, Nr2e1, Taf12,
Cog1, Ptger4, Tuba4a, Kif15, Zfp36l1, Srsf2, Cep78, Gins4, Reps1, Mmadhc, Ndufaf1, Dhdds, Mrrf, Dnttip1, Snx25, Tkt, Got1, Yif1a, Lysmd3, Rnf181, Atrip, Mpg, Erlin1, Mast2, Gng7,
Scamp3, Dagla, Sh3kbp1, Usp32, Arf1, Rnf2, Frs3, Tgfbr1, Snx32, Plppr3, Satb1, Capn15, Tctn3, Dram1, Mrpl1, Rab15, Zfp740, Unkl, Ndufs6, Ak8, Fzr1, Ivns1abp, Aak1, Top1mt, Cript,
Utp18, Fut7, Gm3625, Psmb3, Phlpp2, Cyth4, Bloc1s3, Rnf41, Echs1, Trmo, G6pc3, Ubp1, Kif20a, Map3k12, Dclk2, Sfr1, Phtf2, Rpf1, Glul, Mrpl58, Cd44, Tmem209, Rasl10a, Cmss1, Zfp46,
Siae, Wdr13, Plcd3, Rasgrp2, Hectd3, Aurkaip1, Socs3, Glyr1, Paics, Dmrt2, Ptbp3, Ciao2b, Atic, Eri1, Zfp810, Tbc1d9b, Sesn3, Mrpl2, R3hdm2, Dhrs11, Hmox1, Ajm1, Dguok, Rnpep, Grik2,
Trim35, Setd3, Cks2, Slc7a6, Agfg2, Sirt4, Rnf26, Poldip2, Tbc1d4, Klhl9, Stum, Bicra, Tmem198, Cyb5d2, Cops5, Prr12, Asphd1, Taf1c, Cdk2ap1, Tmod3, Zmat5, Actr3b, Cmpk2, Ino80e, Zfp687,
Ptges2, Ankrd40, Nptn, Eef1b2, Gpd1, Abcg1, Lin37, Ppfia1, Gm21992, Anxa1, Gcnt2, Gabarapl2, Mapk8ip3, Rbm45, Mrps10, Esr2, Anapc2, Wasl, Irak1, Npepl1, Acvr1b, Hypk, Myo19, Mcm3ap, Slc35a4,
Tmem65, Pcdh15, Spcs2, Fam53a, Bmp2k, Prickle1, Ppp1r15b, Sp3, Abhd13, Sema4d, Suco, Gpi1, Naa60, Ssu72, Stbd1, Arl1, Traf4, Fam174a, Dusp18, Kiaa0100, Borcs6, Crnkl1, Nfx1, Mcfd2, Kcnn4,
Parl, Xrcc4, Cdc42ep4, Gpatch1, Snrnp200, Scfd2, Fancf, Snrnp35, Cdk12, Cfap97, Ypel3, Galnt7, Fstl1, Mfsd12, Cfap58, Prkaca, Cenpv, Spata2l, Pdk1, Rpl4, Fam76a, Mtmr1, Gm3336, Mgll, Lat2,
Mamdc4, Gga3, Cdc42se2, Pmm2, Zmiz2, Dctn6, Tinf2, Cenpk, Vopp1, Trp73, Alas1, Psd3, Ppt1, Prdm1, Xrcc3, Xrra1, Scnm1, Rpl7l1, Prag1, Bod1, Nrn1, Fdxacb1, Slc39a8, Twf1, Alkbh5,
Atg14, Wac, Cntrl, Arhgef2, Dhx29, Ppig, Gosr2, Adarb1, Dbf4, Shkbp1, Abl1, Ahsa2, Peli1, Pnpt1, Nudt18, Matn3, Arhgap9, Stoml1, Pan3, Cep97, Slc50a1, Tmem220, Ube2m, Slc11a1, Jak2,
Isyna1, Mcm6, Dpysl2, Slc35f6, Adamts4, Dpf3, Actn1, Tmem67, Tmem126b, Tmtc1, Glce, Maged1, Zcchc3, Lama3, Rasl11b, Zfp335, Man2b2, Slc49a4, Fam89b, Rreb1, Tmem161b, Selenoi, Dot1l, Rhd, Icam1,
Rilpl1, Eif1, Gabpa, Pdpr, Wdr12, Zfp280c, Sfxn3, Adprm, Srp14, 6430548M08Rik, Aco2, Timmdc1, Rpl5, Tubb2a, Atp5mg, Set, Gpat3, Naaa, Sf3b3, Rps6kc1, Faah, Dpp3, Rtf2, Septin7, Rab2a,
Pdcl3, Ark2n, Trmt13, 9530068E07Rik, Susd6, Snx30, Rnf13, Msl2, Sdad1, Pter, Tamm41, Gnai3, Lgals8, Emc9, Dlg3, Ptms, Vps13c, Tmem203, Fam107b, Qsox1, Gmeb2, Cgrrf1, Vps13b, Diablo, Orai3,
Asxl1, Dlg1, Dsn1, Anks3, Ubap2l, Ube2f, Vim, Inip, Heatr3, Pola2, Sec23a, Pik3ca, Ccdc77, Tle6, Sntb1, Mrm2, Stoml2, Qser1, Mon2, Kctd18, Dalrd3, Cbx8, Pitpnm2, Plgrkt, Parp6,
Slc20a1, Trit1, Cox6a1, Timm21, Sec31a, Zfr2, Sestd1, Rlim, Fads6, Mapkapk3, Rpl37, Tubd1, Slc9a1, Blm, Rab39b, Ints6, Rnf149, Kif2a, Lmo4, Ccl12, Wdr89, Cyb5d1, Mrpl14, Nsmce1, Fbxw9,
Eif2ak1, Ganab, Tcea2, Txn2, Mafk, Fosl1, Slc7a1, Sel1l, Vps37b, Zfp85, Cables2, Mark4, Lin7b, Hs6st1, Tent2, Stxbp3, Ptges3l, Klhl25, Zfp622, Slc39a14, Golga3, Gabarapl1, Mtrex, St3gal3, Inpp4b,
B4galnt3, Styx, Pus3, Dusp23, Soat1, Spo11, Cipc, Lancl1, Enkur, Pdzd4, Dusp6, Il10rb, Hic1, Nt5c2, Sltm, Alg10, Cs, Arid2, Mroh1, Rab6a, Pprc1, Cpd, Cpt2, Wnk4, Neil3,
Nol4l, Tbc1d17, Fth1, Pik3cd, Lmtk2, Plbd2, Ahdc1, Tnrc6c, Hemk1, Rras2, Klhdc8b, Proser3, Rhov, Cdc123, Acly, Cmc4, Snx14, Cenpn, Polr3g, Zfp639, Atp6v0b, Creb1, Fam161a, Mrm3, Naa16,
Erbb3, Ap1s3, Zswim3, Sms, Csnk1g1, Lpin3, Sez6l2, Chtop, Cep44, Det1, Rassf5, Gpcpd1, Ehbp1l1, Cln6, Dtl, Slc45a4, Inpp4a, Ino80, Frat1, Gadd45g, Pcnx4, Psmd14, Cstb, Gpr107, Gtpbp4,
Zfp451, Zfp143, Tbc1d7, Srebf1, Zfp426, Ubxn2a, Serf2, Ap3b1, Erlec1, Nans, Slc24a4, Mtnd2, Enpp5, Syngr2, Igf1, Abitram, Vdac2, Hps4, Spint1, Rhob, Smc2, Wwp1, Rab8a, Tmem135, Nmt2,
Slc35f5, Atp6v0a1, Dusp16, U2af2, Kif5c, Tomm22, Aig1, Nudt9, Mtmr2, Tarbp2, Ehd1, Klrb1b, Usp45, Tmem116, Xylt1, Pold1, Gm43552, Lrr1, Cbr3, Bend3, Wdr75, Stpg1, Drd1, Entr1, Vps9d1,
Lrrc58, C1galt1c1, Syt11, Meis3, Zeb1, Gtf3a, Vmn1r65, Cdc50a, Mad2l1bp, Marchf3, Rnf220, Mapk1ip1l, Polk, Dpp7, Gfod2, Ctc1, Prx, Ogdh, Rbfox1, Lats2, Gm20671, Erbin, Sgo1, Kcnip3, Chst14,
Septin1, Trp53rka, Mdh2, Pex3, Nmral1, Ift25, Mthfd1l, Zfp184, Nme6, Synrg, Radil, Sox21, Mfsd8, Adsl, Cldnd1, Rps21, Pltp, Zfp882, Eif2ak2, Ubald2, Susd3, Nudt17, Atg4a, Ankrd42, Hint1,
Man1b1, Vgll4, Zfp512, Mycbp2, Phf5a, Rbbp9, Med25, C1ql4, Pcyox1l, Fuom, Klc2, Gxylt1, Cdkl2, Sp9, Retreg2, Lin54, Pgap1, Ddx20, Yars2, Ice1, Cyp2s1, Erlin2, Gdf9, Rapgef6, Lrrc24,
Med12, Hibch, Dbn1, Ppp1r16b, Ralb, Sh2b2, Rprd2, Mocs3, Chd1, Metap2, Dnajb6, Tns1, Stk10, Tsn, Zfp68, Odc1, Plk3, Plod3, Gm49486, Bub3, Herc4, Pop5, Tmem164, Mgat1, Mypop,
Eef2kmt, Wbp2, Mims1, Senp5, Mfsd2b, Pou2f1, Mrpl33, Lgi4, Stat5a, Dennd1b, Brcc3, Mylk2, Afmid, Sdhd, Pfkfb1, Cybc1, Mtx1, Polr2a, Abhd8, Dlx2, Snhg16, Eya2, Exoc7, Rgs10, Gm11168
